Organism: Xenopus tropicalis
Source: Alliance of Genome Resources disease annotations
Evidence codes: IEA electronic annotation

Associated genes (1):
- il21r (interleukin 21 receptor): implicated via orthology, IEA based on IL21R (Hsa)

Disease: immunodeficiency 56
A combined T cell and B cell immunodeficiency characterized by B- and T-cell defects including defective class-switched B cells, low IgG, defective antibody response, and defective T-cell responses to certain antigens, and variable dysfunction of NK cells that has material basis in homozygous or compound heterozygous mutation in the IL21R gene on chromosome 16p12.1.
Identifier: DOID:0111982
Synonyms: combined immunodeficiency due to IL21R deficiency; cryptosporidiosis-chronic cholangitis-liver disease syndrome; IL21R immunodeficiency; IL21R-RELATED CONDITION; IMD56; immunodeficiency type 56
Parent terms: is a autosomal recessive disease; is a combined T cell and B cell immunodeficiency
